negative regulation of skeletal muscle acetylcholine-gated channel clustering
Canis lupus familiaris, Gene Ontology annotations

Any process that stops, prevents or reduces the frequency, rate or extent of skeletal muscle acetylcholine-gated channel clustering.

Identifier: GO:1904394
Synonyms: down regulation of skeletal muscle acetylcholine-gated channel clustering; down regulation of skeletal muscle AChR clustering; down regulation of skeletal muscle nicotinic acetylcholine receptor clustering; down-regulation of skeletal muscle acetylcholine-gated channel clustering; down-regulation of skeletal muscle AChR clustering; down-regulation of skeletal muscle nicotinic acetylcholine receptor clustering
Parent terms: is a negative regulation of receptor clustering; is a regulation of skeletal muscle acetylcholine-gated channel clustering
Regulates: negatively regulates skeletal muscle acetylcholine-gated channel clustering
Aspect: biological process
Evidence codes: IEA electronic annotation

Genes annotated directly (1):
- FZD9 (frizzled class receptor 9): involved in, IEA
